Organism: Homo sapiens
Source: ChEA3 tissue library, ovary
Content: genes co-expressed with the factor in samples of this tissue

Co-expressed genes (300):
XAGE2, RP1-22N22.1, BEX5, RPL10P3, CTD-2015H6.2, RPL23AP38, OSR2, RP11-113I24.1, RPS6P7, RP11-563H6.1, ATP5MG, RP3-399J4.2, STK33P1, RPS29, COX6C, CTD-2510F5.6, CDS1, RP11-74C1.2, RPL10AP2, RPL23AP58, RPS23P8, CAPN12, COX17, RPL23AP57, RP11-328L11.1,
TSTD1, AC079150.2, SLIRP, ARHGEF26, RP11-356M20.2, NDUFB2, TBCA, RP11-889L3.4, CETN3, NDUFA2, TRMT112, CLIC2, LCMT2, MRFAP1L1, COL8A1, RP11-691N7.6, RP11-40C6.2, HMGN1P8, THG1L, RP11-235D19.2, MTND1P23, SF3B5, FGF8, FAU, FSCN3,
ROMO1, LAMTOR2, TTI2, CDKN2D, ATP5ME, TMEM179B, MTND6P12, S100A14, GMPSP1, RPSAP55, C11orf52, AL928654.7, PBDC1, AC144530.1, RP11-380G5.3, FRG1, DNAJB5P1, NKX3-1, HMCES, HMGB1P5, RP11-715G15.2, RP11-174N3.4, CLDN7, HMGN1P26, SVIP,
RPL23P4, SMDT1, SSBP1, ATP5MC1P6, RPS4Y1, TMEM258, RPL23AP31, RP11-126D17.1, RP11-34P1.4, CMTM7, GSTP1, FGF23, NKX6-2, RP11-777B9.5, EMC3, RPL34P6, ORMDL2, BCAP31, RPP21, NDUFAB1, LCE3D, STYXL1, SOX15, RPS28, ANAPC11,
ARL8A, RPL37P6, ATP5MC1, KRT18P13, HIGD2A, FRG1HP, CDK2AP2, LAMTOR1, TRAPPC6A, MTND3P25, NEDD8, RPL12P8, AFG3L2P1, SPAG7, ZMAT2, AC000089.3, PIN4, GCC1, ATP5F1E, MCTS1, MAGOH, SYNGR2, RPS23P1, RDM1, TPRKB,
PARD6B, RP11-8L18.2, RP4-612B18.1, TAGLN2, RP11-36C20.1, RBM4, SPCS2, CRIPT, COPS9, CEMP1, TMEM14A, RP11-1029F8.1, SRP14, RHNO1, KRT10, NOP56P1, RAE1, MLLT10P1, LCE3E, CHCHD2, RBM8A, UQCRB, ZNF706, C1orf56, NOP16,
RPL36AP13, POP7, NDUFB9, KCNK15, AC011933.2, RPL5P3, PRPF38A, OVOL1, CKS1B, SNRPGP8, RP11-477G18.2, SNRPE, EMP2, MAFF, COX8A, RP1-199H16.6, AC005094.2, NGDN, RBX1, NDUFAF8, AC009414.1, SNRPB2, RP11-366M4.17, RPL12P13, RNASEH2C,
PIM3, RPS27A, BSPRY, APH1A, SS18L2, NSUN5P2, EMC6, BRK1, NPM3, PPCS, ISOC1, UQCC5, SLC25A5, NACA4P, UQCRQ, HMGB1P20, TMA7, VAMP8, RNF181, IAH1, CETN2, DPP6, FAM107A, AMD1P3, RP11-883G10.1,
STMP1, MT1M, HMGB1P24, CTD-2062F14.2, NAA20, C10orf95, UQCRH, EMC2, PSME2, RP5-1052M9.1, NDUFA6, RPSAP73, POMP, TIMM8B, CMTM8, RP11-314A20.1, PPIAP20, IFITM1, KGD4, LY6G6C, RPL7P56, ANK3, DDT, GID8, TMEM125,
LCMT1, COX7C, NDUFB8, GGCT, MT1F, ZHX1-C8orf76, APOOL, MED10, RABIF, COX14, TZMP1, SPRR2G, RP11-667M19.1, EIF4EBP3, CDR2L, GPR143, VCF2, TMEM9B, RP11-422P24.9, RPL21P134, MTND6P24, EFNA1, NDUFA1, ARID5B, USP2,
RPLP1, TIMMDC1, RNF114, ADIRF, CD9, RPL12P16, AC000041.8, NDUFS6, RP11-306K13.1, AP1M2, SCAMP2, PSME1, IMP3, OSER1, COMMD3, RP11-329N22.2, CYRIB, MRPL1, TUBA4A, MED27, CXCL10, KDF1, NSUN5, H3P36, WDR83OS,
MRPS17, UBALD2, SMIM22, CNPPD1, C11orf98, UBE2B, ITPA, MMGT1, MTCO3P8, CHCHD4, RP11-582E3.5, RP4-814D15.2, HERC2P7, NSDHL, RP11-377K22.2, TIMM8A, EDN1, NDUFB3, RP11-162A23.5, PFDN4, COMMD7, RPS12, KLK8, PDZD11, CCK

Transcription factor: TFAP2C (transcription factor AP-2 gamma)
